# phosphotransferase activity, for other substituted phosphate groups

Organism: Xenopus laevis
Source: Gene Ontology annotations
Aspect: molecular function
Evidence codes: IEA electronic annotation

Catalysis of the transfer of a substituted phosphate group, other than diphosphate or nucleotidyl residues, from one compound (donor) to a another (acceptor).

Genes annotated directly: enables, IEA (11):
crls1.S, selenoi.S, samd8.S, chpt1.L, sgms1.L, cdipt.L, cept1.S, chpt1.S, sgms1.S, dpagt1.L, sgms2.L

Further genes annotated to more specific terms (10):
ptdss1.S aasdhppt.S gnptab.S pigg.S ptdss2.S pign.S pgs1.S gnptab.L pigo.L ptdss2.L

Identifier: GO:0016780
Parent terms: is a transferase activity, transferring phosphorus-containing groups
Child terms with annotated genes: UDP-N-acetylglucosamine-dolichyl-phosphate N-acetylglucosaminephosphotransferase activity (1); UDP-N-acetylglucosamine-lysosomal-enzyme N-acetylglucosaminephosphotransferase activity (2); holo-[acyl-carrier-protein] synthase activity (1); CDP-alcohol phosphatidyltransferase activity (6); phosphatidyltransferase activity (1); sphingomyelin synthase activity (2); 1-alkenyl-2-acylglycerol choline phosphotransferase activity (1); mannose-ethanolamine phosphotransferase activity (3); L-serine-phosphatidylethanolamine phosphatidyltransferase activity (3)
